microRNA set: SMR3B
Species: Homo sapiens
Database: miEAA, miRTarBase mature

microRNAs (2):
hsa-miR-210-5p, hsa-miR-495-3p
